# purine nucleobase transmembrane transporter activity

Organism: Mus musculus
Source: Gene Ontology annotations
Aspect: molecular function
Evidence codes: ISO sequence orthology; ISS sequence or structural similarity

Enables the transfer of purine nucleobases, one of the two classes of nitrogen-containing ring compounds found in DNA and RNA, from one side of a membrane to the other.

Genes annotated directly (3):
- Slc28a2 (solute carrier family 28 (sodium-coupled nucleoside transporter), member 2): enables, ISO
- Aqp9 (aquaporin 9): enables, ISS; ISO
- Slc28a2b (solute carrier family 28 member 2b): enables, ISO

Further genes annotated to more specific terms (6):
Slc28a1, Slc28a3, Slc29a1, Slc29a2, Slc29a3, Slc43a3

Identifier: GO:0005345
Synonyms: purine base transmembrane transporter activity
Parent terms: is a nucleobase transmembrane transporter activity
Child terms with annotated genes: adenine transmembrane transporter activity (3); guanine transmembrane transporter activity (4); pyrimidine- and adenosine-specific:sodium symporter activity (5)
